Organism: Saccharomyces cerevisiae S288C
Source: Gene Ontology annotations
Aspect: biological process
Evidence codes: IDA direct assay; IGI genetic interaction; IMP mutant phenotype

Genes annotated directly (5):
- ROX3 (Rox3p): involved in, IMP PMID:20048049
- SRB5 (Srb5p): involved in, IMP PMID:20048049
- SSL2 (TFIIH/NER complex ATPase/helicase subunit SSL2): involved in, IMP PMID:10409754
- SUA7 (transcription factor SUA7): involved in, IMP PMID:19820686
- TFA1 (transcription factor TFIIE subunit TFA1): involved in, IDA PMID:10973956; IGI with GAL11 PMID:10973956

GO term: transcription open complex formation at RNA polymerase II promoter
Any process involved in the melting of the DNA hybrid of the core promoter region within the transcriptional closed complex of an RNA polymerase II preinitiation complex (PIC) to produce an open complex where the DNA duplex around the transcription initiation site is unwound to form the transcription bubble.
Identifier: GO:0001113
Synonyms: RNA polymerase II promoter melting; transcriptional open complex formation at RNA polymerase II promoter
Parent terms: is a DNA-templated transcription open complex formation; part of transcription initiation at RNA polymerase II promoter
